Gene set: TG(22:1(13Z)/20:1(11Z)/20:2n6)
Species: Homo sapiens
Database: Harmonizome dataset HMDB Metabolites of Enzymes
Link: http://www.hmdb.ca/metabolites/HMDB51599
Set type: metabolite
Association: protein-metabolite associations by manual literature curation
Measurement: association by literature curation

Genes (34):
APOA1, APOA4, APOA5, APOB, APOC3, APOE, CD36, CEL, CES1, CETP, CPT1A, CPT1B, CPT2, DGAT1, DGAT2, LIPA, LIPC, LIPE, LIPF, LIPG, LPL, MGLL, MOGAT1, MOGAT2, MOGAT3,
MTTP, P4HB, PLB1, PNLIP, PNLIPRP1, PNLIPRP2, PNPLA3, PNPLA4, SLC27A1
